Gene list: rsk
Species: Homo sapiens
Database: Harmonizome dataset Phosphosite Textmining Biological Term Annotations
Set type: biological term
Association: protein-biological term associations by occurrence of biological term in abstracts of publications describing phosphosite on protein
Measurement: association by text-mining

Genes (60):
AKT1 APAF1 AURKA BAD CARHSP1 CCT2 CDK1 CEBPB CHUK CREB1 DAPK1 EIF4B FLNA FOS GAB2 GATA4 GSK3A GSK3B H3C1 IKBKB LCK LEPR MAP2K1 MAP3K7 MAPK1
MAPK3 METTL1 MXD1 MYBPC3 NFATC4 NFKBIA NOS1 NR4A1 OSTF1 PDPK1 PIKFYVE PKN2 PPP1R3A RAF1 RANBP3 RELA RPS6 RPS6KA1 RPS6KA3 RPS6KA4 RPS6KA5 RPS6KA6 RPS6KB1 RPTOR RRN3
SIK3 SLC9A1 SOS1 STAT3 STAT5A TBC1D4 TINF2 TNNT2 TSC2 YBX1
